Organism: Mus musculus
Source: MSigDB 2026.2.Mm, Mammalian Phenotype Ontology

Members (5):
Lmna Tcof1 Bex3 Fgfr2 Ror2

Set: MP_ABNORMAL_ORBIT_SIZE
deviation from the normal size of the orbit
Exact source: MP:0006210
